microRNA set: Pirt
Species: Mus musculus
Database: miEAA, miRTarBase mature

microRNAs (5):
mmu-miR-466l-5p, mmu-miR-466i-5p, mmu-miR-466d-5p, mmu-miR-466k, mmu-miR-692
